# Hermansky-Pudlak syndrome 6

Organism: Xenopus laevis
Source: Alliance of Genome Resources disease annotations
Evidence codes: IEA electronic annotation

A Hermansky-Pudlak syndrome that has material basis in homozygous or compound heterozygous mutation in the HPS6 gene on chromosome 10q24.

Associated genes (1):
- hps6.L (HPS6, biogenesis of lysosomal organelles complex 2 subunit 3 L homeolog): implicated via orthology, IEA based on HPS6 (Hsa)

Identifier: DOID:0060544
Synonyms: HPS6; HPS6-RELATED CONDITION; HPS6-RELATED DISORDERS
Parent terms: is a Hermansky-Pudlak syndrome
